GO term: regulation of lymphocyte activation
Species: Mus musculus
Database: Gene Ontology annotations
Description: Any process that modulates the frequency, rate or extent of lymphocyte activation.
Identifier: GO:0051249
Parent terms: is a regulation of leukocyte activation
Regulates: regulates lymphocyte activation
Child terms with annotated genes: regulation of natural killer cell activation (49); regulation of lymphocyte differentiation (230); regulation of lymphocyte proliferation (248); regulation of T cell activation (394); regulation of B cell activation (145); negative regulation of lymphocyte activation (183); positive regulation of lymphocyte activation (339); regulation of immunological synapse formation (5)
Aspect: biological process
Further genes annotated only to more specific terms: 529
Evidence codes: IEA electronic annotation

Genes annotated directly (2):
- Axl (AXL receptor tyrosine kinase): involved in, IEA
- Lax1 (lymphocyte transmembrane adaptor 1): involved in, IEA
